Organism: Mus musculus
Source: MSigDB 2026.2.Mm, GO biological process

Members (53):
- Arnt (aryl hydrocarbon receptor nuclear translocator)
- Atp1a1 (ATPase, Na+/K+ transporting, alpha 1 polypeptide)
- Bmp2 (bone morphogenetic protein 2)
- Bmp5 (bone morphogenetic protein 5)
- Bmp6 (bone morphogenetic protein 6)
- Cacna1a (calcium channel, voltage-dependent, P/Q type, alpha 1A subunit)
- Clcn2 (chloride channel, voltage-sensitive 2)
- Ctns (cystinosis, nephropathic)
- Cyp17a1 (cytochrome P450, family 17, subfamily a, polypeptide 1)
- Dab2 (disabled 2, mitogen-responsive phosphoprotein)
- Dgkq (diacylglycerol kinase, theta)
- Dkk3 (dickkopf WNT signaling pathway inhibitor 3)
- Duox1 (dual oxidase 1)
- Duoxa1 (dual oxidase maturation factor 1)
- Duoxa2 (dual oxidase maturation factor 2)
- Egr1 (early growth response 1)
- Ffar3 (free fatty acid receptor 3)
- Fshr (follicle stimulating hormone receptor)
- Gal (galanin and GMAP prepropeptide)
- Gata3 (GATA binding protein 3)
- Gh (growth hormone)
- Gnb3 (guanine nucleotide binding protein (G protein), beta 3)
- H6pd (hexose-6-phosphate dehydrogenase (glucose 1-dehydrogenase))
- Hif1a (hypoxia inducible factor 1, alpha subunit)
- Hpn (hepsin)
- Igf1 (insulin-like growth factor 1)
- Igf1r (insulin-like growth factor I receptor)
- Igf2 (insulin-like growth factor 2)
- Kcnma1 (potassium large conductance calcium-activated channel, subfamily M, alpha member 1)
- Lhcgr (luteinizing hormone/choriogonadotropin receptor)
- Mc2r (melanocortin 2 receptor)
- Myt1 (myelin transcription factor 1)
- Nr3c1 (nuclear receptor subfamily 3, group C, member 1)
- Nr5a2 (nuclear receptor subfamily 5, group A, member 2)
- Pax8 (paired box 8)
- Pde8b (phosphodiesterase 8B)
- Pomc (pro-opiomelanocortin-alpha)
- Por (cytochrome p450 oxidoreductase)
- Ppargc1a (peroxisome proliferative activated receptor, gamma, coactivator 1 alpha)
- Prmt3 (protein arginine N-methyltransferase 3)
- Rdh1 (retinol dehydrogenase 1 (all trans))
- Rdh10 (retinol dehydrogenase 10 (all-trans))
- Rdh16 (retinol dehydrogenase 16)
- Rdh16f2 (RDH16 family member 2)
- Rdh19 (retinol dehydrogenase 19)
- Rdh9 (retinol dehydrogenase 9)
- Rest (RE1-silencing transcription factor)
- Slco1c1 (solute carrier organic anion transporter family, member 1c1)
- Stc2 (stanniocalcin 2)
- Stub1 (STIP1 homology and U-Box containing protein 1)
- Tcf7l2 (transcription factor 7 like 2, T cell specific, HMG box)
- Wnt4 (WNT family member 4)
- Zmpste24 (zinc metallopeptidase, STE24)

Gene set: GOBP_REGULATION_OF_HORMONE_METABOLIC_PROCESS
regulation of hormone metabolic process
Exact source: GO:0032350
